Organism: Homo sapiens
Source: Probes & Drugs

Targets (4):
- RORC (RAR related orphan receptor C): biochemical pActivity 4.45
- SMN1 (survival of motor neuron 1, telomeric): biochemical pActivity 4.9
- NPC1 (NPC intracellular cholesterol transporter 1): biochemical pActivity 5.9
- RAB9A (RAB9A, member RAS oncogene family): biochemical pActivity 5.65

Compound: WAY-313051
